PMC3986091 F3
Homo sapiens, Enrichr library PFOCR Pathways 2023

Study: PMC3986091
Set type: genes read from a pathway figure of a published paper
Resource: https://pfocr.wikipathways.org/

Genes (25):
ALOX5AP ALPI ALPP APOC1 APOC2 CLEC4D CLEC4E CXCL2 CXCL3 CXCR2 CYP26B1 F10 HAMP IL17A LILRB4 LILRB4A LILRB4B MB PLA2G7 RAB32 RHOV RNF149 S100A8 SAA2 TNF
